microRNA set: Zfp36l1
Species: Mus musculus
Database: miEAA, NPInter mature

microRNAs (12):
- mmu-miR-467h
- mmu-miR-592-5p
- mmu-miR-710
- mmu-miR-450a-2-3p
- mmu-miR-29c-3p
- mmu-miR-1970
- mmu-miR-29b-3p
- mmu-miR-878-3p
- mmu-miR-693-3p
- mmu-miR-29a-3p
- mmu-miR-467e-3p
- mmu-miR-136-3p
